Organism: Caenorhabditis elegans
Source: WormEnrichr library Coexpression Predicted GO Biological Process 2018
Set type: genes predicted for the term from their co-expression with genes already linked to it

Genes (200):
rpm-1 daf-8 amt-3 zfp-1 set-16 pad-1 ida-1 unc-16 rme-8 unc-73 trpp-8 trr-1 gar-1 che-3 F46F11.1 eat-4 mtk-1 apc-17 frm-1 unc-18 ten-1 npr-14 pac-1 unc-33 rrf-2
gar-2 acr-5 vps-11 egl-21 rbc-1 lrp-2 sulp-1 gpa-7 npr-3 mnk-1 gbb-1 daf-37 mtm-1 egl-4 pezo-1 dop-2 hecd-1 jnk-1 F21D12.3 cls-2 ncx-4 unc-14 epg-5 tbc-17 sel-2
unc-44 tra-2 unc-41 K11H12.9 met-2 flp-1 ceh-44 let-765 sax-2 egl-10 unc-10 tol-1 rga-6 olrn-1 cls-3 mrck-1 egl-2 madd-4 acy-2 smg-1 ubc-17 daf-4 M03C11.1 pde-1 gcn-2
ubc-21 pifk-1A F10E7.9 cdka-1 unc-79 ptp-3 aex-3 npp-6 gpcp-1 gex-3 mapk-15 mef-2 lgc-56 cpna-5 camt-1 zyg-9 tyra-3 ssl-1 ints-2 rde-1 toe-1 cha-1 pmr-1 nra-1 npr-16
unc-77 qui-1 osm-1 npr-27 daf-2 nca-2 egl-8 twk-39 plc-1 unc-25 gbb-2 eel-1 pde-4 unc-103 unc-80 vps-13D F55F10.1 unc-2 gei-17 dkf-2 rbf-1 marc-5 ttc-7 cab-1 glr-3
ser-3 F54C9.7 atl-1 sdc-3 unc-26 magi-1 unc-32 hipr-1 mec-14 phka-1 rrf-3 acr-6 pdfr-1 mml-1 lgc-30 R05D3.12 tbc-8 trp-2 gop-1 che-12 rin-1 exp-1 glc-3 sax-7 phkb-1
lpd-3 rabx-5 ncx-5 nurf-1 clk-2 nsf-1 daf-5 F25B5.5 mgl-3 egl-27 rimb-1 bug-1 gpa-3 ckk-1 lin-59 ckr-2 zoo-1 lgc-31 unc-40 tftc-1 grk-2 dgk-1 mtm-6 dop-3 tom-1
vps-54 syd-1 hif-1 slo-1 nhr-6 snx-27 dyn-1 osm-3 mgl-2 pde-3 tbc-9 unc-31 ced-5 abts-3 pde-6 vab-1 arl-13 ubr-1 pde-2 unc-13 znfx-1 dop-5 trk-1 let-363 plx-1

Gene set: positive regulation of dense core granule transport (GO:1904811)
